delamination
Homo sapiens, Gene Ontology annotations

The process of negative regulation of cell adhesion that results in a cell or sheet of cells splitting off from an existing epithelial sheet.

Identifier: GO:0060232
Parent terms: is a negative regulation of cell-cell adhesion
Child terms with annotated genes: corneocyte desquamation (2); neuroblast delamination (1); blood vessel endothelial cell delamination (1); endothelial to hematopoietic transition (3)
Aspect: biological process
Evidence codes: IEA electronic annotation; ISS sequence or structural similarity

Genes annotated directly (1):
- AKNA (AT-hook transcription factor): involved in, ISS; IEA

Further genes annotated to more specific terms (6):
- METTL3 (methyltransferase 3, N6-adenosine-methyltransferase complex catalytic subunit)
- TRPV4 (transient receptor potential cation channel subfamily V member 4)
- SPI1 (Spi-1 proto-oncogene)
- YTHDF2 (YTH N6-methyladenosine RNA binding protein F2)
- CDSN (corneodesmosin)
- ABCA12 (ATP binding cassette subfamily A member 12)
